GO term: histamine metabolic process
Species: Canis lupus familiaris
Database: Gene Ontology annotations
Description: The chemical reactions and pathways involving histamine, a physiologically active amine, found in plant and animal tissue and released from mast cells as part of an allergic reaction in humans.
Identifier: GO:0001692
Synonyms: histamine metabolism
Parent terms: is a biogenic amine metabolic process; is a imidazole-containing compound metabolic process
Child terms with annotated genes: histamine biosynthetic process (2); histamine catabolic process (1)
Aspect: biological process
Evidence codes: IEA electronic annotation

Genes annotated directly (2):
- HNMT (histamine N-methyltransferase): involved in, IEA
- TRH (thyrotropin releasing hormone): involved in, IEA

Further genes annotated to more specific terms (2):
- HDC (histidine decarboxylase)
- PRG3 (proteoglycan 3, pro eosinophil major basic protein 2)
